Organism: Homo sapiens
Source: Probes & Drugs

Targets (7):
- KDM4E (lysine demethylase 4E): biochemical pActivity 4.55
- AMPC: biochemical pActivity 4.55
- APAF1 (apoptotic peptidase activating factor 1): biochemical pActivity 4.69
- ALDH1A1 (aldehyde dehydrogenase 1 family member A1): biochemical pActivity 4.4
- LMNA (lamin A/C): biochemical pActivity 4.45
- HSD17B10 (hydroxysteroid 17-beta dehydrogenase 10): biochemical pActivity 4.5
- HPGD (15-hydroxyprostaglandin dehydrogenase): biochemical pActivity 4.65

Compound: ML303 Analog
